Organism: Homo sapiens
Source: ChEA3 tissue library, lymphatic
Content: genes co-expressed with the factor in samples of this tissue

Co-expressed genes (300):
NBPF1, ZBTB45P1, CSPG4P11, TSSK1B, RP11-123K3.4, AC005779.2, SUGT1P1, VPS11, HSFY2, H2BC1, TRPC5OS, BMS1, CTD-2547E10.6, RP11-402G3.5, GS1-259H13.13, AC009120.3, RNASE11, CATSPERZ, PGBD4P3, ZNF518A, CTD-2313N18.7, POLDIP2, CDIPTOSP, ZFTA, TRGV1,
RP11-1223D19.1, CD99P1, SMURF2P1, CXorf51B, RP11-382B18.5, FIGNL2, RP11-303G3.6, SMIM2, RP5-937E21.8, TPTE, RP11-402G3.3, CSNK1G1, RP11-505K9.4, RP1-172N19.1, BMS1P4, RP11-128B16.5, RP11-111F5.5, RP1-302G2.5, FUT4, RPL23AP53, DEFB109B, ENPP7P1, PPP1R2B, ALG1L2, TUBA3C,
RP11-392E22.5, ATE1OSP, CST13P, MIPEPP3, BBOF1, RP11-885B4.2, DEFB109D, CCDC150P1, HCG22, RP11-574E24.3, RP3-511B24.5, RP13-33H18.1, PFN1P4, TRIM26BP, BMS1P7, BMS1P3, MRPL35P3, ARMH4, RNY4P13, C16orf82, ALX3, PDXDC1, RP11-407P15.1, CCDC179, ANKRD18CP,
CASP8AP2, RFX4, CTD-2666L21.1, RP11-141C7.2, WASHC2FP, STRIP1, NR2E3, PARGP1, FAM238A, WASHC2EP, AC092835.2, OR7E47P, GPR79P, XX-FW81066F1.2, PDZK1P1, TDH, RP4-614O4.11, CH17-478G19.2, NUPR2, AC068279.3, SPNS1, AC096579.13, AC007875.2, RP11-27I1.4, RP11-795F19.5,
AC004381.8, WEE2, RP11-343C2.9, PARG, ADAM7, TTC36, FAM236A, RP11-343C2.7, NBPF5P, CEP164P1, RP11-84A14.6, RP11-690I21.3, MRPS31P4, RPS21P4, RP11-262H14.11, GNRHR, HCG27, CFAP99, CTB-161M19.2, CERS6, RP11-475I24.9, LA16C-306E5.2, RP11-453E17.3, RP3-465N24.5, HMGB3P20,
PPP1R2, GLUD1P2, PFN1P3, RP11-73B2.6, AC016582.2, ZFP90, RP3-461F17.3, OR7E126P, E2F4, GFOD3P, CSPG4P10, RP11-206L10.8, AC010547.9, RP11-6B6.3, ANKRD20A5P, SCAMP1, AC213203.1, INHCAP, IFT70B, RP11-15H20.8, RP11-611O2.3, FADD, FAM187A, RP11-23J9.6, TUBA1B,
DCP1A, AC130709.1, POM121L9P, GCSHP3, ESRRAP2, RP11-346J10.2, INCA1, KIF27, CSPG4P5, CCDC196, BMS1P2, PRIM2, AF011889.5, ATG101, RIOX1, RP11-322N21.2, ZBED1, AC093642.5, TUBA3E, PPP1R2P1, ABHD16A, RP11-50E11.2, RASA4DP, LRRC7, ERICH6,
TMEM265, RP1-283E3.4, RP11-249L12.1, ZNF512, LRRC77P, RP11-508N22.9, RP1-37E16.12, KDM4A, MRPL46, FGF11, PFN1P8, RP11-369J21.13, AC007228.8, PSPC1P1, PGAM2, OR5BK1P, TRGV2, RP11-756A22.7, RP11-1223D19.2, RPL23AP87, NOL12, GS1-600G8.4, LINC00674, ULK4P2, SERGEF,
PLA2G15, RBBP4P2, UBE2Q2P1, LRRC37BP1, SLC71A3P, ZNF550, ANOS2P, LINC00680, THTPA, LIAT1, SSUH2, XXBAC-BPG32J3.20, OBI1, KCNJ13, EIF4ENIF1, CCDC180, CT62, PKD1L3, PAIP2, RP11-23J9.7, ZDHHC4, DNAAF4, RP11-6L6.2, SRP54-AS1, PDPK2P,
AC010980.2, R3HDM2, OR2C3, AC006116.20, NSFL1C, SPDYE18, KIZ, MBLAC1, RPL7P42, RP4-533D7.3, FER1L5, RP11-643G16.4, NKAPP1, PCBP2, SYNJ2BP-COX16, SEC22B, BRD3OS, RP11-141C7.5, RP11-104G3.2, RP11-55J15.2, GOLGA8M, RP11-43F13.1, AAMDC, RP11-763B22.3, ZBTB45,
RP13-726E6.2, GAPDHS, RP11-458D21.5, ZC3H10, RP11-204M4.2, POLR1HASP, MRPS31P5, TEX21P, JRK, ZNF705EP, PARP4P3, ZNF718, RPSAP41, PFN1P6, RP11-192I24.1, FAM182B, CAPN3, KIAA1614, PDPR, CHMP4A, AC008132.13, RP11-69A21.2, ERMAP, AC000095.12, MDP1,
CENPBD1P, RP11-106M3.2, PDPK1, AL450992.6, ARHGEF38, C11orf97, CCDC192, CSNK2A1, RP11-145E5.5, ACSM5, UBE2Q2P16, RPL23AP34, BDNF, SPEM1, GPR162, TSGA10IP, RP11-108M9.5, ST3GAL1P1, RP11-697N18.3, NKX6-2, AC131097.4, RP11-295P9.13, IMPA1P1, PRM2, ADRB3

Transcription factor: ZNF629 (zinc finger protein 629)
